Gene set: Down Syndrome
Species: Homo sapiens
Database: Harmonizome dataset CTD Gene-Disease Associations
Description: A chromosomal disease that is characterized by flat-looking facial features and weak muscle tone (hypotonia) in infancy and is caused by trisomy of all or a critical portion of chromosome 21 and is associated with intellectual disability. (Human Disease Ontology, DOID_14250)
Link: http://ctdbase.org/detail.go?type=disease&acc=MESH:D004314
Set type: disease
Association: gene-disease associations by manual literature curation
Measurement: association by literature curation

Genes (15):
- DCR (Down syndrome chromosome region)
- RCAN1 (regulator of calcineurin 1)
- GATA1 (GATA binding protein 1)
- S100B (S100 calcium binding protein B)
- CALCA (calcitonin related polypeptide alpha)
- VIP (vasoactive intestinal peptide)
- GSTM2 (glutathione S-transferase mu 2)
- CXCL8 (C-X-C motif chemokine ligand 8)
- MTHFR (methylenetetrahydrofolate reductase)
- PRDX2 (peroxiredoxin 2)
- PRDX6 (peroxiredoxin 6)
- SLC19A1 (solute carrier family 19 member 1)
- SOD1 (superoxide dismutase 1)
- NTF3 (neurotrophin 3)
- MTR (5-methyltetrahydrofolate-homocysteine methyltransferase)
